Organism: Sus scrofa
Source: Gene Ontology annotations
Aspect: molecular function
Evidence codes: IEA electronic annotation

Genes annotated directly: enables, IEA (6):
- ATP12A (ATPase H+/K+ transporting non-gastric alpha2 subunit)
- ATP1A1 (ATPase Na+/K+ transporting subunit alpha 1)
- ATP1A2 (ATPase Na+/K+ transporting subunit alpha 2)
- ATP1A3 (ATPase Na+/K+ transporting subunit alpha 3)
- ATP1A4 (ATPase Na+/K+ transporting subunit alpha 4)
- ATP4A (ATPase H+/K+ transporting subunit alpha)

Further genes annotated to more specific terms (1):
ATP1B1

GO term: P-type potassium transmembrane transporter activity
Enables the transfer of a solute or solutes from one side of a membrane to the other according to the reaction: ATP + H2O + K+(out) = ADP + phosphate + K+(in).
Identifier: GO:0008556
Synonyms: ATP-dependent potassium transmembrane transporter activity; K+-transporting ATPase activity; potassium transmembrane transporter activity, phosphorylative mechanism; potassium transporting ATPase activity; potassium-transporting ATPase activity; potassium-uptake-ATPase activity
Parent terms: is a potassium ion transmembrane transporter activity; is a P-type ion transporter activity; is a ATPase-coupled monoatomic cation transmembrane transporter activity
Child terms with annotated genes: P-type sodium:potassium-exchanging transporter activity (5); P-type potassium:proton transporter activity (2)
